Retinoblastoma, spontaneously regressed
Homo sapiens, DisGeNET, all sources

UMLS: C1266186
Class: Neoplastic Process

Score below 0.1, mostly text-mined (12):
CDH11, CUX1, E2F3, HCLS1, IL2RB, MDM4, MYCN, TCF3, TNFRSF1B, KHSRP, PSIP1, SIGLEC7
